regulation of dense core granule transport
Mus musculus, Gene Ontology annotations

Any process that modulates the frequency, rate or extent of dense core granule transport.

Identifier: GO:1904809
Synonyms: regulation of dense core vesicle transport
Parent terms: is a regulation of intracellular transport
Regulates: regulates dense core granule transport
Child terms with annotated genes: regulation of anterograde dense core granule transport (3); regulation of retrograde dense core granule transport (1); positive regulation of dense core granule transport (4)
Aspect: biological process
Evidence codes: ISO sequence orthology

Genes annotated directly (1):
- Mapk8 (mitogen-activated protein kinase 8): involved in, ISO

Further genes annotated to more specific terms (4):
- Eipr1 (EARP complex and GARP complex interacting protein 1)
- Map2 (microtubule-associated protein 2)
- Mecp2 (methyl CpG binding protein 2)
- Trim46 (tripartite motif-containing 46)
